GO0006457 protein folding
Mus musculus, miEAA, miRWalk GO mature

microRNAs (22):
mmu-miR-324-3p, mmu-miR-181a-5p, mmu-miR-340-5p, mmu-miR-30e-5p, mmu-miR-223-3p, mmu-miR-149-5p, mmu-miR-34b-5p, mmu-miR-1a-3p, mmu-miR-425-5p, mmu-miR-26a-5p, mmu-miR-190a-5p, mmu-miR-24-3p, mmu-miR-7b-5p, mmu-miR-297a-5p, mmu-let-7b-5p, mmu-miR-9-5p, mmu-miR-362-5p, mmu-miR-301b-3p, mmu-miR-15a-5p, mmu-miR-19b-3p, mmu-miR-17-5p, mmu-miR-136-5p
